Organism: Homo sapiens
Source: ChEA3 tissue library, upper GI
Content: genes co-expressed with the factor in samples of this tissue

Co-expressed genes (300):
NEK2P4 VAX2 HMX1 SSTR5 HOXD11 SLC9A3P2 KRT9 XRCC6P2 RP5-961K14.1 SCD EGFR SLC25A5P5 GJA3 MYBL2 HOXC13 RP11-989E6.13 PAX7 COL17A1 GEMIN8P4 MTX1LP ULBP3 AL021546.6 TIGD3 SRP9P1 FOXM1
PSPHP1 ALX4 HOXD12 CCT6A C1QL4 TEX19 RP11-262H14.5 ABHD17AP4 IQCJ-SCHIP1 CDC25B RP11-5P18.10 ANXA2P1 ALG1L6P PPIAP9 PKM POTEF RP11-146E13.5 CCT5 TSSK6 HOXD13 EIF5A YWHAZP2 LHX3 HMGA1P8 YBX1P2
RP11-603B24.2 RANP1 HOXC10 INHA DEFB126 KLK14 HNRNPA3P12 DUSP5P1 CRYBB2 RP11-540B6.2 PLK1 FAM53A CDH3 ACTL8 KRT8P14 MYOF POLD2P1 SSU72L5 HSPE1P3 CHCHD2 VOPP1 AC018641.7 EN1 UBQLN4P1 RP11-500M8.7
SUMF2 CHCHD2P8 SSU72L2 AHCY RP4-641G12.4 PFN1 HDGF SAPCD2 FSCN1 EIF4H AJUBA CSE1L PDIA3 YWHAG GAPDHP65 XRCC6 RP11-244F12.1 KRT74 HNRNPA1P8 CCT5P2 GAPDHP58 RP11-571M6.15 WNT3A LMNB1 MCM7
EEF1A1P16 ESPNL CHCHD2P2 GAPDHP38 KRT18P28 YBX1 PADI3 TPX2 GOT2 VAV2 ALPP FIBCD1 RANGAP1 FASN NECAB2 RP11-61N20.3 KCNJ5-AS1 FAM201B WNT7B ANLN ACTBP1 PRPS1P2 HOXC9 GTF2IP5 KPNA2
HTR6 CTD-2033A16.2 OR7C2 RANP6 HNRNPA3P10 KRT8P13 SNRPFP1 RP11-216L13.21 HNRNPA1P26 RP11-458F8.1 TSSK5P GAPDHP69 CCDC187 SCDP1 KLK6 NCAPD2 IRAK1 EMX1 RPSAP76 G6PD NUP210 CEP55 ARTN SLC3A2 HSPD1
OXCT2 OAS3 HNRNPA1P59 DARS2 NSUN2 ZNF488 CTC-308K20.3 AC097711.1 HNRNPA1P28 ANKRD63 FERMT1 PXN ITGA6 LPCAT1 AC078899.1 MTSS2 ISG15 EIF4A1P7 SETP14 CCT3 EEF1A2 SPANXA1 SPANXA2 XRCC6P5 POTEKP
ZNF572 KRT8P48 PRNP AC090945.1 SLC7A5 KLK9 KRT8P5 RP11-565P22.6 POM121 NUTM2F MSN HMGA1P1 HSPE1-MOB4 RP11-630I5.1 EIF5AP4 PCNPP1 RP11-447H19.1 TVP23C-CDRT4 ACTG1P11 ACTG1P2 NKX1-2 TUBB4B TIMCCP1 NUP188 RP11-550F7.1
PKDREJ HK2P1 DAMA-236L13.20 NRG1 LDHA YWHAZP4 SENP3-EIF4A1 TAS2R38 PSME2P2 BNIP3P11 HSPD1P5 TPI1P2 KCNH4 SH2D2A PPP1R26 CS RP3-323B6.1 NOLC1 ADRA1B CYCSP39 RFWD3 GOLGA8K CAPN1 CAV1 GAPDH
ELF4 SLC7A8 ANXA8 ST13P13 ITGB4 PSPH ST13P4 RPN2 ARF3 EIF3B RP11-274B21.4 LY6E IRX2-DT AC002985.3 RP11-390G14.1 SLC25A5 RPL7AP58 NUCLEOLIN H2BW1 RP11-34P13.16 RP11-343C2.11 CTD-2313D3.1 CYP2F2P ACTG1P15 ACTBP2
SNRPB SUPT16H RPS2P5 UCN2 ARHGAP42P2 SPANXC CTD-3074O7.11 LAMA5 GRIN2D PKMP5 BNC1 RPL9P29 KRT8P18 WNT10A GAPDHP25 MCM4 PGAM1 RP11-815J4.7 OR2AG2 HOXD9 SHMT2 SF3B3 KRT8P8 TUBB2BP1 HNRNPA3P1
PPIAL4C LGALS3BP TPD52L2 CYP26C1 VSTM5 OLR1 RBMXP2 UNC13D HNRNPKP1 EIF4A1P10 LAPTM4B AC005336.4 MMP14 TOMM34 HSP90AB1 RP11-651P23.4 KRT8P32 ANXA2P3 ACTG1P24 PCNA RCC2 UGT1A6 GAPDHP21 GART TP53TG5

Transcription factor: TLX1 (T cell leukemia homeobox 1)
